microRNA set: C18orf25
Species: Homo sapiens
Database: miEAA, miRTarBase mature

microRNAs (53):
hsa-miR-105-5p, hsa-miR-126-5p, hsa-miR-1277-5p, hsa-miR-1283, hsa-miR-141-3p, hsa-miR-142-3p, hsa-miR-152-3p, hsa-miR-155-3p, hsa-miR-183-5p, hsa-miR-190a-3p, hsa-miR-200a-3p, hsa-miR-221-5p, hsa-miR-222-3p, hsa-miR-26b-5p, hsa-miR-3064-3p, hsa-miR-3116, hsa-miR-3128, hsa-miR-3152-5p, hsa-miR-3613-3p, hsa-miR-410-3p, hsa-miR-4263, hsa-miR-4774-3p, hsa-miR-4795-3p, hsa-miR-4799-5p, hsa-miR-500a-3p,
hsa-miR-5011-5p, hsa-miR-510-3p, hsa-miR-548ac, hsa-miR-548ae-3p, hsa-miR-548ah-3p, hsa-miR-548aj-3p, hsa-miR-548am-3p, hsa-miR-548aq-3p, hsa-miR-548bb-3p, hsa-miR-548d-3p, hsa-miR-548h-3p, hsa-miR-548j-3p, hsa-miR-548x-3p, hsa-miR-548z, hsa-miR-5571-5p, hsa-miR-5581-3p, hsa-miR-5589-3p, hsa-miR-570-3p, hsa-miR-6514-3p, hsa-miR-656-3p, hsa-miR-660-5p, hsa-miR-661, hsa-miR-6894-3p, hsa-miR-708-3p, hsa-miR-767-5p,
hsa-miR-7844-5p, hsa-miR-7853-5p, hsa-miR-8073
